Organism: Drosophila melanogaster
Source: FlyBase phenotype annotations (phenotypic class, or the anatomical structure affected)

Genes whose perturbation gives this phenotype (1):
- sc (scute): sc<8>

Phenotype: anepisternum
The dorsal part of the mesothoracic episternum. It is derived from the dorsal mesothoracic disc. Its posterior boundary is the pleural suture and its posterior/lateral regions is adjacent to the anterior of the wing hinge. It is separated from the ventral mesothoracic episternum (katepisternum or sternopleurite) by the anapleural suture.
Identifier: FBbt:00004597
Synonyms: mesopleura; mesopleurite; mesopleuron
Parent terms: is a sclerite; part of mesothoracic episternum
